GO term: glucan endo-1,3-beta-D-glucosidase activity
Species: Candidozyma auris
Database: Gene Ontology annotations
Description: Catalysis of the hydrolysis of (1->3)-beta-D-glucosidic linkages in (1->3)-beta-D-glucans.
Identifier: GO:0042973
Parent terms: is a beta-glucosidase activity
Aspect: molecular function
Evidence codes: IEA electronic annotation

Genes annotated directly (1):
- B9J08_003480: enables, IEA
